# ammonia assimilation cycle

Organism: Arabidopsis thaliana
Source: Gene Ontology annotations
Aspect: biological process
Evidence codes: IBA biological aspect of ancestor; IEA electronic annotation; IMP mutant phenotype; TAS traceable author statement

The pathway by which ammonia is processed and incorporated into a cell. In an energy-rich (glucose-containing), nitrogen-poor environment, glutamine synthetase and glutamate synthase form an ammonia assimilatory cycle, in which ammonia is incorporated into L-glutamate to form L-glutamine, which then combines with alpha-ketoglutarate to regenerate L-glutamate. This ATP-dependent cycle is essential for nitrogen-limited growth and for steady-state growth with some sources of nitrogen.

Genes annotated directly (6):
- DiT1 (dicarboxylate transporter 1): involved in, IMP PMID:12154133
- DIT2.1 (dicarboxylate transport 2.1): involved in, IMP PMID:12154133
- GLT1 (NADH-dependent glutamate synthase 1): involved in, IMP PMID:11844111; IBA; IEA
- GLU1 (glutamate synthase 1): involved in, IBA
- GLU2 (glutamate synthase 2): involved in, IBA
- GS2 (glutamine synthetase 2): acts upstream of or within, TAS PMID:16338958

Identifier: GO:0019676
Synonyms: glutamate metabolic process via glutamine and ammonia; glutamate metabolism via glutamine and ammonia
Parent terms: is a glutamate metabolic process; is a L-glutamine metabolic process; is a nitrogen utilization
